Organism: Homo sapiens
Source: Rat Genome Database disease ontology annotations
Evidence codes: IAGP association of genotype and phenotype

Genes annotated directly (2):
- CUL7 (cullin 7): IAGP from ClinVar; IAGP from OMIM; IAGP from ClinVar PMID:16142236; 6 more
- OBSL1 (obscurin like cytoskeletal adaptor 1): IAGP from ClinVar PMID:25741868; IAGP from ClinVar PMID:30980518

Disease: Three M Syndrome 1
Identifier: DOID:9005349
Synonyms: 3M1; 3M Syndrome 1; CUL7-RELATED CONDITION; CUL7-RELATED DISORDERS
Parent terms: is a 3-M syndrome
